microRNA set: outer membrane
Species: Homo sapiens
Database: miEAA, miRPathDB GO Cellular component mature

microRNAs (25):
hsa-miR-106a-5p hsa-miR-92a-3p hsa-miR-106b-5p hsa-miR-20b-5p hsa-miR-519a-3p hsa-miR-6874-3p hsa-miR-93-5p hsa-miR-221-3p hsa-miR-877-5p hsa-miR-378a-3p hsa-miR-4275 hsa-miR-519b-3p hsa-miR-17-5p hsa-miR-99a-5p hsa-miR-519c-3p hsa-miR-5584-3p hsa-miR-5000-5p hsa-miR-148b-5p hsa-miR-519d-3p hsa-miR-19a-3p hsa-miR-181b-5p hsa-miR-1537-3p hsa-miR-20a-5p hsa-miR-34a-5p hsa-miR-19b-3p
